GO term: TAP2 binding
Species: Macaca mulatta
Database: Gene Ontology annotations
Description: Binding to the TAP2 subunit of TAP (transporter associated with antigen processing) protein.
Identifier: GO:0046979
Parent terms: is a TAP binding
Aspect: molecular function
Evidence codes: IEA electronic annotation

Genes annotated directly (3):
- MAMU-F (major histocompatibility complex, class I, F): enables, IEA
- PSMB8 (proteasome 20S subunit beta 8): enables, IEA
- TAPBP (TAP binding protein): enables, IEA
